# decreased T cell proliferation

Organism: Rattus norvegicus
Source: Rat Genome Database, Mammalian Phenotype annotations

reduction in the ability of a naive T cell population to undergo rapid expansion by cell division in response to stimuli

Genes whose perturbation gives this phenotype (1):
- Cd247 (Cd247 molecule): PMID:24343121

Identifier: MP:0005095
Synonyms: decreased T-cell proliferation; impaired T cell proliferation; impaired T-cell proliferation; reduced T cell proliferation; reduced T-cell proliferation
Parent terms: is a decreased cell proliferation; is a abnormal T cell proliferation
